Gene list: MP:0003050 abnormal sacral vertebrae morphology
Species: Mus musculus
Database: Enrichr library MGI Mammalian Phenotype 2017
Set type: genes associated with a phenotype

Genes (22):
Trappc10, Gdf11, Axin1, Bmp7, Aff3, Hes7, Rpl38, Npr3, Sra1, Dpyd, Hoxd11, Asxl2, Ror2, Fbxl16, Hoxd9, Tacc3, Chuk, Mesp2, Dact1, Lrp6, Dmrt2, Lfng
